Organism: Homo sapiens
Source: TFLink, small- and large-scale evidence (part 4 of 4)

Targets, continued:
SLC22A6, SLC22A7, SLC23A1, SLC23A2, SLC24A1, SLC24A3, SLC25A1, SLC25A10, SLC25A11, SLC25A12, SLC25A13, SLC25A14, SLC25A15, SLC25A16, SLC25A17, SLC25A19, SLC25A20, SLC25A21, SLC25A22, SLC25A23, SLC25A24, SLC25A25, SLC25A26, SLC25A27, SLC25A28,
SLC25A29, SLC25A3, SLC25A30, SLC25A32, SLC25A33, SLC25A35, SLC25A36, SLC25A37, SLC25A38, SLC25A39, SLC25A4, SLC25A40, SLC25A41, SLC25A42, SLC25A43, SLC25A44, SLC25A45, SLC25A46, SLC25A5, SLC25A51, SLC25A53, SLC25A6, SLC26A1, SLC26A11, SLC26A2,
SLC26A6, SLC26A8, SLC27A1, SLC27A2, SLC27A3, SLC27A4, SLC27A5, SLC27A6, SLC28A2, SLC29A1, SLC29A2, SLC29A3, SLC29A4, SLC2A1, SLC2A10, SLC2A11, SLC2A12, SLC2A13, SLC2A14, SLC2A3, SLC2A4, SLC2A4RG, SLC2A6, SLC2A8, SLC2A9,
SLC30A1, SLC30A10, SLC30A2, SLC30A3, SLC30A4, SLC30A5, SLC30A6, SLC30A7, SLC30A9, SLC31A1, SLC31A2, SLC33A1, SLC33A2, SLC34A1, SLC34A3, SLC35A1, SLC35A2, SLC35A3, SLC35A4, SLC35A5, SLC35B1, SLC35B2, SLC35B3, SLC35B4, SLC35C1,
SLC35D1, SLC35D2, SLC35D4, SLC35E1, SLC35E2A, SLC35E2B, SLC35E3, SLC35E4, SLC35F2, SLC35F3, SLC35F5, SLC35F6, SLC35G1, SLC35G2, SLC35H1, SLC36A1, SLC36A4, SLC37A1, SLC37A3, SLC38A1, SLC38A10, SLC38A12, SLC38A2, SLC38A4, SLC38A5,
SLC38A6, SLC38A7, SLC38A9, SLC39A1, SLC39A10, SLC39A11, SLC39A13, SLC39A14, SLC39A3, SLC39A4, SLC39A5, SLC39A6, SLC39A7, SLC39A8, SLC39A9, SLC3A2, SLC40A1, SLC41A1, SLC41A2, SLC41A3, SLC43A1, SLC43A2, SLC43A3, SLC44A1, SLC44A2,
SLC45A1, SLC45A3, SLC45A4, SLC46A1, SLC46A3, SLC48A1, SLC49A3, SLC49A4, SLC4A10, SLC4A11, SLC4A1AP, SLC4A2, SLC4A3, SLC4A7, SLC4A8, SLC50A1, SLC51A, SLC52A2, SLC52A3, SLC5A11, SLC5A2, SLC5A3, SLC5A6, SLC60A1, SLC60A2,
SLC61A1, SLC66A1, SLC66A2, SLC66A3, SLC67A1, SLC67A2, SLC68A1, SLC6A11, SLC6A12, SLC6A15, SLC6A17, SLC6A2, SLC6A3, SLC6A4, SLC6A6, SLC6A8, SLC6A9, SLC71A1, SLC71A2, SLC71A3P, SLC75A1, SLC7A1, SLC7A10, SLC7A11, SLC7A2,
SLC7A5, SLC7A6, SLC7A6OS, SLC7A7, SLC7A8, SLC8A2, SLC8A3, SLC8B1, SLC9A1, SLC9A2, SLC9A5, SLC9A6, SLC9A7, SLC9A8, SLC9B1, SLC9B2, SLC9D1, SLCO1A2, SLCO2B1, SLCO3A1, SLCO4A1, SLCO4C1, SLF1, SLF2, SLFN11,
SLFN12, SLFN13, SLFN5, SLFNL1, SLIRP, SLIRP-OT1, SLK, SLMAP, SLPI, SLTM, SLU7, SLX4, SLX4IP, SLX9, SMAD1, SMAD2, SMAD3, SMAD4, SMAD5, SMAD6, SMAD7, SMAD9, SMAGP, SMAP1, SMAP2,
SMARCA1, SMARCA2, SMARCA4, SMARCA5, SMARCAD1, SMARCAL1, SMARCB1, SMARCC1, SMARCC2, SMARCD1, SMARCD2, SMARCD3, SMARCE1, SMC1A, SMC2, SMC3, SMC4, SMC5, SMC6, SMCHD1, SMCO4, SMCR8, SMDT1, SMG1, SMG5,
SMG6, SMG7, SMG8, SMG9, SMIM1, SMIM10, SMIM10L1, SMIM10L2A, SMIM10L2B, SMIM12, SMIM13, SMIM14, SMIM15, SMIM19, SMIM20, SMIM22, SMIM26, SMIM29, SMIM30, SMIM36, SMIM5, SMIM7, SMIM8, SMKR1, SMNDC1,
SMOC1, SMOX, SMPD1, SMPD2, SMPD3, SMPD4, SMPDL3A, SMPDL3B, SMS, SMTN, SMTNL2, SMU1, SMUG1, SMURF1, SMURF2, SMYD2, SMYD3, SMYD4, SMYD5, SNAI1, SNAI2, SNAI3, SNAP23, SNAP25, SNAP29,
SNAP47, SNAPC1, SNAPC2, SNAPC3, SNAPC4, SNAPC5, SNAPIN, SNCA, SNCAIP, SNCB, SNCG, SND1, SNED1, SNF8, SNIP1, SNN, SNPH, SNRK, SNRNP200, SNRNP25, SNRNP27, SNRNP35, SNRNP40, SNRNP48, SNRNP70,
SNRPA, SNRPA1, SNRPB, SNRPB2, SNRPC, SNRPD1, SNRPD2, SNRPD3, SNRPE, SNRPF, SNRPG, SNRPN, SNTA1, SNTB2, SNU13, SNUPN, SNW1, SNX1, SNX10, SNX11, SNX12, SNX13, SNX14, SNX15, SNX16,
SNX17, SNX18, SNX19, SNX2, SNX21, SNX22, SNX24, SNX25, SNX27, SNX29, SNX3, SNX30, SNX33, SNX4, SNX5, SNX6, SNX7, SNX8, SNX9, SOAT1, SOBP, SOCS1, SOCS2, SOCS3, SOCS4,
SOCS5, SOCS7, SOD1, SOD2, SOHLH2, SON, SORBS1, SORBS3, SORD, SORL1, SORT1, SOS1, SOS2, SOWAHB, SOWAHC, SOWAHD, SOX1, SOX12, SOX13, SOX18, SOX2, SOX6, SOX7, SOX8, SOX9,
SP1, SP100, SP110, SP140L, SP2, SP3, SP4, SP5, SP6, SP7, SP8, SP9, SPA17, SPACA3, SPACA5, SPACA6, SPACA9, SPAG1, SPAG16, SPAG17, SPAG4, SPAG5, SPAG7, SPAG8, SPAG9,
SPARC, SPART, SPAST, SPATA1, SPATA13, SPATA17, SPATA2, SPATA20, SPATA24, SPATA2L, SPATA31E1, SPATA33, SPATA4, SPATA6, SPATA7, SPATC1L, SPATS2, SPATS2L, SPC24, SPC25, SPCS1, SPCS2, SPCS3, SPDEF, SPDL1,
SPDYC, SPECC1, SPECC1L, SPEF1, SPEF2, SPEG, SPEN, SPESP1, SPG11, SPG21, SPG7, SPHK1, SPHK2, SPI1, SPICE1, SPIDR, SPIN1, SPIN2B, SPIN3, SPIN4, SPINDOC, SPINK4, SPINT1, SPINT2, SPIRE1,
SPIRE2, SPMAP2, SPMAP2L, SPMIP4, SPMIP8, SPN, SPNS1, SPNS2, SPO11, SPOCD1, SPOCK1, SPON2, SPOP, SPOPL, SPOUT1, SPPL2A, SPPL2B, SPPL3, SPR, SPRED1, SPRED2, SPRED3, SPRING, SPRTN, SPRY1,
SPRY2, SPRY4, SPRYD3, SPRYD4, SPRYD7, SPSB1, SPSB2, SPSB3, SPSB4, SPTAN1, SPTB, SPTBN1, SPTBN4, SPTLC1, SPTLC2, SPTSSA, SPTSSB, SPTY2D1, SQLE, SQSTM1, SRA1, SRARP, SRBD1, SRC, SRCAP,
SRCIN1, SRD5A1, SRD5A3, SREBF1, SREBF2, SREK1, SREK1IP1, SRF, SRFBP1, SRGAP1, SRGAP2, SRGAP2B, SRGAP2C, SRGAP3, SRGN, SRI, SRL, SRM, SRP14, SRP19, SRP54, SRP68, SRP72, SRP9, SRPK1,
SRPK2, SRPRA, SRPRB, SRR, SRRD, SRRM1, SRRM2, SRRM3, SRRM4, SRRM5, SRRT, SRSF1, SRSF10, SRSF11, SRSF2, SRSF3, SRSF4, SRSF5, SRSF6, SRSF7, SRSF8, SRSF9, SRXN1, SS18, SS18L1,
SS18L2, SSB, SSBP1, SSBP2, SSBP3, SSBP4, SSC4D, SSH1, SSH2, SSH3, SSNA1, SSPOP, SSR1, SSR2, SSR3, SSR4, SSRP1, SSTR2, SSTR3, SSU72, SSUH2, SSX1, SSX2IP, ST13, ST14,
ST18, ST20, ST3GAL1, ST3GAL2, ST3GAL3, ST3GAL4, ST3GAL5, ST3GAL6, ST6GAL1, ST6GALNAC1, ST6GALNAC2, ST6GALNAC3, ST6GALNAC4, ST6GALNAC6, ST7, ST7L, ST8SIA4, ST8SIA6, STAC3, STAG1, STAG2, STAG3, STAM, STAM2, STAMBP,
STAMBPL1, STAP2, STAR, STARD10, STARD13, STARD3, STARD3NL, STARD4, STARD5, STARD6, STARD7, STARD8, STARD9, STAT1, STAT2, STAT3, STAT5A, STAT5B, STAT6, STAU1, STAU2, STBD1, STC1, STC2, STEAP1,
STEAP1B, STEAP2, STEAP3, STEAP4, STEEP1, STIL, STIM1, STIM2, STIMATE, STIMATE-MUSTN1, STING1, STIP1, STK10, STK11, STK11IP, STK16, STK17B, STK24, STK25, STK26, STK3, STK31, STK32B, STK32C, STK35,
STK36, STK38, STK38L, STK4, STK40, STKLD1, STMN1, STMN3, STMND1, STMP1, STN1, STOM, STOML1, STOML2, STON1, STON2, STOX1, STPG1, STPG2, STPG4, STRA6, STRADA, STRADB, STRAP, STRBP,
STRIP1, STRIP2, STRN, STRN3, STRN4, STT3A, STT3B, STUB1, STUM, STX10, STX11, STX12, STX16, STX16-NPEPL1, STX17, STX18, STX1A, STX1B, STX2, STX3, STX4, STX5, STX6, STX7, STX8,
STXBP1, STXBP2, STXBP3, STXBP4, STXBP5, STXBP5L, STXBP6, STYX, STYXL1, STYXL2, SUB1, SUCLA2, SUCLG1, SUCLG2, SUCO, SUDS3, SUFU, SUGCT, SUGP1, SUGP2, SUGT1, SULF2, SULT1A1, SULT1A2, SULT2B1,
SULT4A1, SULT6B1, SUMF1, SUMF2, SUMO1, SUMO2, SUMO3, SUN1, SUN2, SUOX, SUPT16H, SUPT20H, SUPT3H, SUPT4H1, SUPT5H, SUPT6H, SUPT7L, SUPV3L1, SURF1, SURF2, SURF4, SURF6, SUSD1, SUSD2, SUSD3,
SUSD4, SUSD6, SUV39H1, SUV39H2, SUZ12, SV2C, SVBP, SVIL, SVIP, SVOP, SVOPL, SWAP70, SWI5, SWT1, SYAP1, SYBU, SYCE1, SYCE1L, SYCE2, SYCE3, SYCN, SYCP2, SYCP2L, SYDE1, SYDE2,
SYF2, SYK, SYMPK, SYN1, SYN2, SYN3, SYNC, SYNCRIP, SYNE1, SYNE2, SYNE3, SYNE4, SYNGAP1, SYNGR1, SYNGR2, SYNGR3, SYNGR4, SYNJ1, SYNJ2, SYNJ2BP, SYNJ2BP-COX16, SYNM, SYNPO, SYNRG, SYP,
SYPL1, SYPL2, SYS1, SYS1-DBNDD2, SYT1, SYT10, SYT11, SYT16, SYT17, SYT3, SYT5, SYT7, SYTL1, SYTL2, SYTL4, SYVN1, SZRD1, SZT2, TAB1, TAB2, TAB3, TAC3, TAC4, TACC1, TACC2,
TACC3, TACO1, TADA1, TADA2B, TADA3, TAF1, TAF10, TAF11, TAF12, TAF13, TAF15, TAF1A, TAF1B, TAF1C, TAF1D, TAF2, TAF3, TAF4, TAF4B, TAF5, TAF5L, TAF6, TAF6L, TAF7, TAF8,
TAF9, TAF9B, TAFA2, TAFAZZIN, TAGLN, TAGLN2, TAL1, TALDO1, TAMALIN, TAMM41, TANC1, TANGO2, TANGO6, TANK, TAOK1, TAOK2, TAOK3, TAP1, TAP2, TAPBP, TAPBPL, TAPT1, TARBP1, TARBP2, TARDBP,
TARS1, TARS2, TARS3, TAS1R1, TAS2R14, TASOR, TASOR2, TASP1, TATDN1, TATDN2, TATDN3, TAX1BP1, TAX1BP3, TBC1D1, TBC1D10A, TBC1D10B, TBC1D10C, TBC1D12, TBC1D13, TBC1D14, TBC1D15, TBC1D16, TBC1D17, TBC1D19, TBC1D2,
TBC1D20, TBC1D22A, TBC1D22B, TBC1D23, TBC1D24, TBC1D25, TBC1D2B, TBC1D30, TBC1D31, TBC1D32, TBC1D4, TBC1D5, TBC1D7, TBC1D8, TBC1D8B, TBC1D9, TBC1D9B, TBCA, TBCB, TBCC, TBCCD1, TBCD, TBCE, TBCEL, TBCK,
TBK1, TBKBP1, TBL1X, TBL1XR1, TBL2, TBL3, TBP, TBPL1, TBR1, TBX1, TBX10, TBX15, TBX18, TBX2, TBX20, TBX21, TBX3, TBX4, TBX6, TBXA2R, TBXAS1, TC2N, TCAF1, TCAF2, TCAF2C,
TCAIM, TCEA1, TCEA2, TCEAL1, TCEAL4, TCEAL8, TCEAL9, TCEANC, TCEANC2, TCERG1, TCF12, TCF15, TCF19, TCF20, TCF24, TCF25, TCF3, TCF4, TCF7, TCF7L1, TCF7L2, TCFL5, TCHP, TCIRG1, TCL1B,
TCN2, TCOF1, TCP1, TCP11L1, TCP11L2, TCTA, TCTN1, TCTN2, TCTN3, TDG, TDH, TDP1, TDP2, TDRD1, TDRD3, TDRD5, TDRD7, TDRD9, TDRKH, TDRP, TEAD1, TEAD2, TEAD3, TEAD4, TEC,
TECPR1, TECPR2, TECR, TECTB, TEDC1, TEDC2, TEF, TEFM, TEKT1, TELO2, TEN1, TENM4, TENT2, TENT4A, TENT4B, TENT5A, TENT5B, TENT5C, TEP1, TEPSIN, TERB2, TERF1, TERF2, TERF2IP, TERT,
TES, TESC, TESK1, TESK2, TESMIN, TESPA1, TET1, TET2, TET3, TEX10, TEX11, TEX14, TEX19, TEX2, TEX22, TEX261, TEX264, TEX30, TEX38, TEX46, TEX48, TEX53, TEX54, TEX9, TF,
TFAM, TFAP2A, TFAP2B, TFAP2C, TFAP2E, TFAP4, TFB1M, TFB2M, TFCP2, TFCP2L1, TFDP1, TFDP2, TFE3, TFEB, TFF3, TFG, TFIP11, TFPI2, TFPT, TFR2, TFRC, TG, TGDS, TGFA, TGFB1,
TGFB2, TGFB3, TGFBI, TGFBR1, TGFBR2, TGFBR3, TGFBRAP1, TGIF1, TGIF2, TGIF2-RAB5IF, TGM2, TGM5, TGOLN2, TGS1, TH, THADA, THAP1, THAP10, THAP11, THAP12, THAP2, THAP3, THAP4, THAP5, THAP6,
THAP7, THAP8, THAP9, THBD, THBS1, THBS3, THBS4, THEM4, THEM5, THEM6, THEMIS2, THG1L, THNSL1, THNSL2, THOC1, THOC2, THOC3, THOC5, THOC6, THOC7, THOP1, THPO, THRA, THRAP3, THRB,
THSD4, THTPA, THUMPD1, THUMPD2, THUMPD3, THYN1, TIA1, TIAL1, TIAM1, TIAM2, TICAM1, TICAM2, TICRR, TIE1, TIFA, TIGAR, TIGD1, TIGD2, TIGD3, TIGD4, TIGD5, TIGD6, TIGD7, TIMCC, TIMELESS,
TIMM10, TIMM10B, TIMM13, TIMM17A, TIMM17B, TIMM21, TIMM22, TIMM23, TIMM23B, TIMM29, TIMM44, TIMM50, TIMM8A, TIMM8B, TIMM9, TIMMDC1, TIMP1, TIMP2, TIMP3, TINAGL1, TINCR, TINF2, TIPARP, TIPE1, TIPIN,
TIPRL, TIRAP, TJAP1, TJP1, TJP2, TJP3, TK1, TK2, TKFC, TKT, TKTL1, TLCD1, TLCD2, TLCD3A, TLCD3B, TLCD4, TLCD4-RWDD3, TLCD5, TLE1, TLE2, TLE3, TLE4, TLE5, TLE6, TLK1,
TLK2, TLL1, TLL2, TLN1, TLN2, TLNRD1, TLR5, TLX1, TM2D1, TM2D2, TM2D3, TM4SF1, TM4SF19, TM6SF1, TM7SF2, TM7SF3, TM9SF1, TM9SF2, TM9SF3, TM9SF4, TMA16, TMA7, TMBIM1, TMBIM4, TMBIM6,
TMC4, TMC5, TMC6, TMC7, TMCC1, TMCC2, TMCO1, TMCO4, TMCO6, TMED1, TMED10, TMED2, TMED3, TMED4, TMED5, TMED7, TMED8, TMED9, TMEFF1, TMEM100, TMEM101, TMEM102, TMEM105, TMEM106B, TMEM106C,
TMEM107, TMEM108, TMEM109, TMEM11, TMEM116, TMEM117, TMEM120A, TMEM120B, TMEM121, TMEM123, TMEM125, TMEM126A, TMEM126B, TMEM127, TMEM128, TMEM129, TMEM130, TMEM131, TMEM131L, TMEM132A, TMEM132B, TMEM134, TMEM135, TMEM138, TMEM139,
TMEM141, TMEM143, TMEM144, TMEM145, TMEM147, TMEM14A, TMEM14B, TMEM14C, TMEM150A, TMEM150B, TMEM150C, TMEM151B, TMEM154, TMEM158, TMEM160, TMEM161A, TMEM161B, TMEM163, TMEM164, TMEM165, TMEM167A, TMEM167B, TMEM168, TMEM169, TMEM17,
TMEM170A, TMEM170B, TMEM175, TMEM177, TMEM178B, TMEM179B, TMEM18, TMEM181, TMEM182, TMEM183A, TMEM184A, TMEM184B, TMEM184C, TMEM185A, TMEM185B, TMEM186, TMEM187, TMEM191B, TMEM191C, TMEM192, TMEM198, TMEM200A, TMEM200B, TMEM201, TMEM203,
TMEM205, TMEM208, TMEM209, TMEM214, TMEM216, TMEM217, TMEM218, TMEM219, TMEM220, TMEM221, TMEM222, TMEM223, TMEM230, TMEM231, TMEM232, TMEM234, TMEM237, TMEM238, TMEM242, TMEM243, TMEM245, TMEM247, TMEM248, TMEM25, TMEM250,
TMEM253, TMEM254, TMEM255B, TMEM256, TMEM256-PLSCR3, TMEM258, TMEM259, TMEM26, TMEM260, TMEM263, TMEM266, TMEM267, TMEM268, TMEM269, TMEM273, TMEM33, TMEM35B, TMEM37, TMEM38A, TMEM38B, TMEM39A, TMEM39B, TMEM40, TMEM41A, TMEM41B,
TMEM42, TMEM43, TMEM44, TMEM45A, TMEM45B, TMEM50A, TMEM50B, TMEM51, TMEM52, TMEM53, TMEM54, TMEM59, TMEM60, TMEM61, TMEM62, TMEM63A, TMEM63B, TMEM63C, TMEM64, TMEM65, TMEM67, TMEM68, TMEM69, TMEM70, TMEM74B,
TMEM79, TMEM80, TMEM82, TMEM86A, TMEM87A, TMEM87B, TMEM8B, TMEM9, TMEM91, TMEM92, TMEM94, TMEM95, TMEM97, TMEM98, TMEM9B, TMF1, TMIGD2, TMIGD3, TMLHE, TMOD1, TMOD2, TMOD3, TMOD4, TMPO, TMPPE,
TMPRSS12, TMPRSS13, TMPRSS2, TMPRSS3, TMPRSS4, TMSB10, TMSB15A, TMSB15B, TMSB4X, TMT1A, TMT1B, TMTC2, TMTC3, TMTC4, TMUB1, TMUB2, TMX1, TMX2, TMX3, TMX4, TNFAIP1, TNFAIP2, TNFAIP3, TNFAIP8, TNFRSF10A,
TNFRSF10B, TNFRSF10C, TNFRSF10D, TNFRSF11A, TNFRSF12A, TNFRSF13C, TNFRSF19, TNFRSF1A, TNFRSF1B, TNFRSF21, TNFRSF25, TNFRSF8, TNFRSF9, TNFSF12, TNFSF13, TNFSF14, TNFSF9, TNIK, TNIP1, TNIP2, TNK1, TNK2, TNKS, TNKS2, TNNC2,
TNNI3, TNNI3K, TNNT1, TNNT3, TNP2, TNPO1, TNPO2, TNPO3, TNRC18, TNRC6A, TNRC6B, TNRC6C, TNS1, TNS2, TNS4, TNXB, TOB1, TOB2, TOE1, TOGARAM1, TOLLIP, TOM1, TOM1L1, TOM1L2, TOMM20,
TOMM20L, TOMM22, TOMM34, TOMM40, TOMM40L, TOMM5, TOMM6, TOMM7, TOMM70, TONSL, TOP1, TOP1MT, TOP2A, TOP2B, TOP3A, TOP3B, TOP6BL, TOPBP1, TOPORS, TOR1A, TOR1AIP1, TOR1AIP2, TOR1B, TOR2A, TOR3A,
TOR4A, TOX, TOX2, TOX4, TP53, TP53BP1, TP53BP2, TP53I11, TP53I13, TP53I3, TP53INP1, TP53INP2, TP53RK, TP53TG5, TP73, TPBG, TPCN1, TPCN2, TPD52, TPD52L1, TPD52L2, TPGS1, TPGS2, TPH2, TPI1,
TPK1, TPM1, TPM2, TPM3, TPM4, TPMT, TPP1, TPP2, TPPP, TPR, TPRA1, TPRG1L, TPRKB, TPRN, TPST1, TPST2, TPT1, TPX2, TRA2A, TRA2B, TRABD, TRABD2A, TRABD2B, TRADD, TRAF2,
TRAF3, TRAF3IP2, TRAF4, TRAF5, TRAF6, TRAF7, TRAFD1, TRAIP, TRAK1, TRAK2, TRAM1, TRAM1L1, TRAM2, TRANK1, TRAP1, TRAPPC1, TRAPPC10, TRAPPC11, TRAPPC12, TRAPPC13, TRAPPC14, TRAPPC2, TRAPPC2B, TRAPPC2L, TRAPPC3,
TRAPPC4, TRAPPC5, TRAPPC6A, TRAPPC6B, TRAPPC8, TRAPPC9, TRBC1, TRBJ1-6, TRBV6-2, TRBV6-7, TRBV9, TRDMT1, TREML2, TRERF1, TREX1, TREX2, TRGV10, TRGV3, TRHDE, TRIAP1, TRIB1, TRIB2, TRIB3, TRIM11, TRIM13,
TRIM14, TRIM16, TRIM16L, TRIM2, TRIM21, TRIM23, TRIM24, TRIM25, TRIM26, TRIM27, TRIM28, TRIM3, TRIM31, TRIM32, TRIM33, TRIM35, TRIM36, TRIM37, TRIM38, TRIM39, TRIM4, TRIM41, TRIM44, TRIM45, TRIM46,
TRIM47, TRIM5, TRIM52, TRIM56, TRIM58, TRIM59, TRIM6, TRIM6-TRIM34, TRIM62, TRIM65, TRIM67, TRIM68, TRIM69, TRIM7, TRIM71, TRIM8, TRIM9, TRIO, TRIOBP, TRIP10, TRIP11, TRIP12, TRIP13, TRIP4, TRIP6,
TRIQK, TRIR, TRIT1, TRMO, TRMT1, TRMT10A, TRMT10B, TRMT10C, TRMT11, TRMT112, TRMT13, TRMT1L, TRMT2A, TRMT2B, TRMT44, TRMT5, TRMT6, TRMT61A, TRMT61B, TRMT9B, TRMU, TRNAU1AP, TRNP1, TRNT1, TROAP,
TRPA1, TRPC1, TRPC3, TRPC4AP, TRPC6, TRPC7, TRPM1, TRPM2, TRPM4, TRPM6, TRPM7, TRPS1, TRPT1, TRPV2, TRPV3, TRPV4, TRPV6, TRRAP, TRUB1, TRUB2, TSACC, TSC1, TSC2, TSC22D1, TSC22D2,
TSC22D3, TSC22D4, TSEN15, TSEN2, TSEN34, TSEN54, TSFM, TSG101, TSGA10, TSHR, TSHZ1, TSHZ2, TSHZ3, TSKU, TSLIG1, TSLIG2, TSLIG3A, TSLIG3B, TSLIG3C, TSLP, TSN, TSNARE1, TSNAX, TSNAX-DISC1, TSNAXIP1,
TSPAN1, TSPAN10, TSPAN12, TSPAN13, TSPAN14, TSPAN15, TSPAN17, TSPAN18, TSPAN2, TSPAN3, TSPAN31, TSPAN32, TSPAN33, TSPAN4, TSPAN5, TSPAN6, TSPAN7, TSPAN9, TSPEAR, TSPO, TSPOAP1, TSPYL1, TSPYL2, TSPYL4, TSPYL5,
TSR1, TSR2, TSR3, TSSC4, TSSK3, TSSK6, TST, TSTD1, TSTD2, TSTD3P, TTBK1, TTBK2, TTC1, TTC12, TTC13, TTC14, TTC16, TTC17, TTC19, TTC21A, TTC21B, TTC23, TTC23L, TTC27, TTC28,
TTC3, TTC31, TTC32, TTC33, TTC38, TTC39A, TTC39B, TTC39C, TTC4, TTC5, TTC6, TTC7A, TTC7B, TTC8, TTC9C, TTF1, TTF2, TTI1, TTI2, TTK, TTL, TTLL1, TTLL10, TTLL11, TTLL12,
TTLL13, TTLL3, TTLL4, TTLL5, TTLL6, TTLL7, TTLL9, TTPAL, TTYH1, TTYH2, TTYH3, TUBA1A, TUBA1B, TUBA1C, TUBA4A, TUBAL3, TUBB, TUBB1, TUBB2A, TUBB2B, TUBB3, TUBB4A, TUBB4B, TUBB6, TUBB8,
TUBD1, TUBE1, TUBG1, TUBG2, TUBGCP2, TUBGCP3, TUBGCP4, TUBGCP5, TUBGCP6, TUFM, TUFT1, TULP1, TULP2, TULP3, TULP4, TUSC1, TUSC2, TUSC3, TUT1, TUT4, TUT7, TVP23A, TVP23B, TVP23C, TWF1,
TWF2, TWIST1, TWNK, TWSG1, TXLNA, TXLNG, TXN, TXN2, TXNDC11, TXNDC12, TXNDC15, TXNDC16, TXNDC17, TXNDC2, TXNDC5, TXNDC9, TXNIP, TXNL1, TXNL4A, TXNL4B, TXNRD1, TXNRD2, TXNRD3, TYK2, TYMP,
TYMS, TYRO3, TYROBP, TYRP1, TYSND1, TYW1, TYW1B, TYW2, TYW3, TYW5, TZMP1, U2AF1, U2AF1L4, U2AF2, U2SURP, UACA, UAP1, UAP1L1, UBA1, UBA2, UBA3, UBA5, UBA52, UBA6, UBA7,
UBAC1, UBAC2, UBALD1, UBALD2, UBAP1, UBAP1L, UBAP2, UBAP2L, UBASH3A, UBASH3B, UBB, UBC, UBE2A, UBE2B, UBE2C, UBE2D1, UBE2D2, UBE2D3, UBE2D4, UBE2E1, UBE2E2, UBE2E3, UBE2F, UBE2F-SCLY, UBE2G1,
UBE2G2, UBE2H, UBE2I, UBE2J1, UBE2J2, UBE2K, UBE2L3, UBE2L5, UBE2M, UBE2N, UBE2O, UBE2Q1, UBE2Q2, UBE2Q2P16, UBE2R2, UBE2S, UBE2T, UBE2V1, UBE2V2, UBE2W, UBE2Z, UBE3A, UBE3B, UBE3C, UBE3D,
UBE4A, UBE4B, UBFD1, UBIAD1, UBL3, UBL4A, UBL5, UBL7, UBLCP1, UBN1, UBN2, UBOX5, UBP1, UBQLN1, UBQLN2, UBQLN4, UBR1, UBR2, UBR3, UBR4, UBR5, UBR7, UBTD1, UBTD2, UBTF,
UBXN1, UBXN10, UBXN11, UBXN2A, UBXN2B, UBXN4, UBXN6, UBXN7, UBXN8, UCHL3, UCHL5, UCK1, UCK2, UCKL1, UCP1, UCP2, UCP3, UEVLD, UFC1, UFD1, UFL1, UFM1, UFSP1, UFSP2, UGCG,
UGDH, UGGT1, UGGT2, UGP2, UGT3A2, UGT8, UHMK1, UHRF1, UHRF2, UIMC1, ULBP1, ULBP2, ULBP3, ULK1, ULK3, ULK4, UMAD1, UMODL1, UMPS, UNC119, UNC119B, UNC13A, UNC13B, UNC13D, UNC45A,
UNC50, UNC5A, UNC5B, UNC5C, UNC79, UNC93B1, UNG, UNK, UNKL, UPF1, UPF2, UPF3A, UPF3B, UPK2, UPK3B, UPK3BL1, UPP1, UPP2, UPRT, UQCC1, UQCC2, UQCC3, UQCC4, UQCC5, UQCC6,
UQCR10, UQCR11, UQCRB, UQCRC1, UQCRC2, UQCRH, UQCRQ, URB1, URB2, URGCP, URGCP-MRPS24, URI1, URM1, UROD, UROS, USB1, USE1, USF1, USF2, USF3, USH1C, USH1G, USO1, USP1, USP10,
USP11, USP12, USP13, USP14, USP15, USP16, USP18, USP19, USP2, USP20, USP21, USP22, USP24, USP25, USP27X, USP28, USP3, USP30, USP31, USP32, USP33, USP34, USP35, USP36, USP37,
USP38, USP39, USP4, USP40, USP41P, USP42, USP43, USP44, USP45, USP46, USP47, USP48, USP49, USP5, USP51, USP53, USP54, USP6NL, USP7, USP8, USP9X, USPL1, UST, UTP11, UTP14A,
UTP15, UTP18, UTP20, UTP23, UTP25, UTP3, UTP4, UTP6, UTRN, UTS2B, UVRAG, UVSSA, UXS1, UXT, VAC14, VAMP1, VAMP2, VAMP3, VAMP4, VAMP7, VAMP8, VANGL1, VANGL2, VAPA, VAPB,
VARS1, VARS2, VASH1, VASH2, VASN, VASP, VAT1, VAV1, VAV2, VAV3, VAX2, VBP1, VCF1, VCF2, VCL, VCP, VCPIP1, VCPKMT, VDAC1, VDAC2, VDAC3, VDR, VEGFA, VEGFB, VEPH1,
VEZF1, VEZT, VGF, VGLL4, VHL, VHLL, VILL, VIM, VIPAS39, VIPR1, VIRMA, VKORC1, VKORC1L1, VLDLR, VMA12, VMA21, VMA22, VMAC, VMO1, VMP1, VN1R1, VOPP1, VPS11, VPS13A, VPS13B,
VPS13C, VPS13D, VPS16, VPS18, VPS25, VPS26A, VPS26B, VPS26C, VPS28, VPS29, VPS33A, VPS33B, VPS35, VPS35L, VPS36, VPS37A, VPS37B, VPS37C, VPS37D, VPS39, VPS41, VPS45, VPS4A, VPS4B, VPS50,
VPS51, VPS52, VPS53, VPS54, VPS72, VPS8, VPS9D1, VRK1, VRK2, VRK3, VRTN, VSIG10, VSIG10L, VSIR, VSNL1, VSTM1, VSTM2A, VSTM4, VSX2, VTA1, VTI1A, VTI1B, VTN, VWA1, VWA5A,
VWA5B2, VWA7, VWA8, VWCE, VWDE, WAC, WAPL, WARS1, WARS2, WAS, WASF1, WASF2, WASF3, WASHC2A, WASHC2C, WASHC3, WASHC4, WASHC5, WASL, WBP1, WBP11, WBP1L, WBP2, WBP2NL, WBP4,
WDCP, WDFY1, WDFY2, WDFY3, WDFY4, WDHD1, WDPCP, WDR1, WDR11, WDR12, WDR13, WDR18, WDR19, WDR20, WDR24, WDR25, WDR26, WDR27, WDR3, WDR31, WDR33, WDR35, WDR36, WDR37, WDR38,
WDR4, WDR41, WDR43, WDR44, WDR45, WDR45B, WDR46, WDR47, WDR48, WDR5, WDR53, WDR54, WDR55, WDR59, WDR5B, WDR6, WDR62, WDR7, WDR70, WDR72, WDR73, WDR74, WDR75, WDR76, WDR77,
WDR81, WDR82, WDR83, WDR83OS, WDR86, WDR87, WDR89, WDR90, WDR91, WDR93, WDSUB1, WDTC1, WEE1, WFDC2, WFDC3, WFIKKN2, WFS1, WHAMM, WHR1, WHRN, WIPF1, WIPF2, WIPF3, WIPI1, WIPI2,
WIZ, WLS, WNK1, WNK2, WNK4, WNT10A, WNT10B, WNT11, WNT2B, WNT3, WNT5A, WNT5B, WNT9A, WRAP53, WRAP73, WRN, WRNIP1, WSB1, WSB2, WSCD2, WT1, WTAP, WWC1, WWC2, WWC3,
WWOX, WWP1, WWP2, WWTR1, XAB2, XBP1, XG, XIAP, XK, XKR8, XKR9, XPA, XPC, XPNPEP1, XPNPEP3, XPO1, XPO4, XPO5, XPO6, XPO7, XPOT, XPR1, XRCC1, XRCC2, XRCC3,
XRCC4, XRCC5, XRCC6, XRN1, XRN2, XRRA1, XTBD1, XXYLT1, XYLB, XYLT2, YAE1, YAF2, YAP1, YARS1, YARS2, YBEY, YBX1, YBX2, YBX3, YDJC, YEATS2, YEATS4, YES1, YIF1A, YIF1B,
YIPF1, YIPF2, YIPF3, YIPF4, YIPF5, YIPF6, YIPF7, YJU2, YJU2B, YKT6, YLPM1, YME1L1, YOD1, YPEL1, YPEL2, YPEL3, YPEL4, YPEL5, YRDC, YTHDC1, YTHDC2, YTHDF1, YTHDF2, YTHDF3, YWHAB,
YWHAE, YWHAG, YWHAH, YWHAQ, YWHAZ, YY1, YY1AP1, ZACN, ZAR1L, ZBBX, ZBED1, ZBED11, ZBED3, ZBED4, ZBED5, ZBED6, ZBED8, ZBED8L, ZBP1, ZBTB1, ZBTB10, ZBTB11, ZBTB12, ZBTB14, ZBTB16,
ZBTB17, ZBTB18, ZBTB2, ZBTB20, ZBTB21, ZBTB22, ZBTB24, ZBTB25, ZBTB26, ZBTB3, ZBTB33, ZBTB34, ZBTB35, ZBTB37, ZBTB38, ZBTB39, ZBTB4, ZBTB40, ZBTB41, ZBTB42, ZBTB43, ZBTB44, ZBTB45, ZBTB46, ZBTB47,
ZBTB48, ZBTB49, ZBTB5, ZBTB6, ZBTB7A, ZBTB7B, ZBTB7C, ZBTB8A, ZBTB8B, ZBTB9, ZC2HC1A, ZC2HC1C, ZC3H10, ZC3H11A, ZC3H12A, ZC3H12C, ZC3H13, ZC3H14, ZC3H15, ZC3H18, ZC3H3, ZC3H4, ZC3H6, ZC3H7A, ZC3H7B,
ZC3H8, ZC3HAV1, ZC3HAV1L, ZC3HC1, ZC4H2, ZCCHC10, ZCCHC14, ZCCHC17, ZCCHC18, ZCCHC2, ZCCHC24, ZCCHC4, ZCCHC7, ZCCHC8, ZCCHC9, ZCRB1, ZCWPW1, ZCWPW2, ZDHHC1, ZDHHC11, ZDHHC12, ZDHHC13, ZDHHC14, ZDHHC15, ZDHHC16,
ZDHHC17, ZDHHC18, ZDHHC19, ZDHHC2, ZDHHC20, ZDHHC21, ZDHHC23, ZDHHC24, ZDHHC3, ZDHHC4, ZDHHC5, ZDHHC6, ZDHHC7, ZDHHC8, ZDHHC9, ZEB1, ZEB2, ZER1, ZFAND1, ZFAND2A, ZFAND2B, ZFAND3, ZFAND4, ZFAND5, ZFAND6,
ZFAT, ZFC3H1, ZFHX2, ZFHX3, ZFP1, ZFP14, ZFP2, ZFP28, ZFP3, ZFP30, ZFP36, ZFP36L1, ZFP36L2, ZFP37, ZFP41, ZFP62, ZFP64, ZFP69, ZFP69B, ZFP82, ZFP90, ZFP91, ZFP91-CNTF, ZFPL1, ZFPM1,
ZFPM2, ZFR, ZFTA, ZFTRAF1, ZFX, ZFYVE1, ZFYVE16, ZFYVE19, ZFYVE21, ZFYVE26, ZFYVE27, ZFYVE28, ZFYVE9, ZG16B, ZGPAT, ZGRF1, ZHX1, ZHX1-C8orf76, ZHX2, ZHX3, ZIC1, ZIC2, ZIC3, ZIC4, ZIM2,
ZKSCAN1, ZKSCAN2, ZKSCAN3, ZKSCAN4, ZKSCAN5, ZKSCAN8, ZMAT1, ZMAT2, ZMAT3, ZMAT4, ZMAT5, ZMIZ1, ZMIZ2, ZMPSTE24, ZMYM1, ZMYM2, ZMYM3, ZMYM4, ZMYM5, ZMYM6, ZMYND11, ZMYND12, ZMYND15, ZMYND19, ZMYND8,
ZNF10, ZNF100, ZNF101, ZNF106, ZNF107, ZNF112, ZNF114, ZNF117, ZNF12, ZNF121, ZNF133, ZNF134, ZNF136, ZNF138, ZNF14, ZNF140, ZNF141, ZNF142, ZNF143, ZNF146, ZNF148, ZNF155, ZNF16, ZNF160, ZNF165,
ZNF169, ZNF17, ZNF174, ZNF175, ZNF177, ZNF18, ZNF180, ZNF181, ZNF182, ZNF184, ZNF185, ZNF189, ZNF19, ZNF195, ZNF197, ZNF2, ZNF20, ZNF200, ZNF202, ZNF205, ZNF207, ZNF208, ZNF211, ZNF212, ZNF213,
ZNF215, ZNF217, ZNF219, ZNF221, ZNF222, ZNF223, ZNF224, ZNF225, ZNF226, ZNF227, ZNF229, ZNF23, ZNF230, ZNF232, ZNF233, ZNF234, ZNF235, ZNF236, ZNF239, ZNF24, ZNF248, ZNF25, ZNF250, ZNF251, ZNF253,
ZNF254, ZNF256, ZNF257, ZNF26, ZNF260, ZNF263, ZNF264, ZNF266, ZNF267, ZNF268, ZNF273, ZNF274, ZNF275, ZNF276, ZNF277, ZNF28, ZNF280A, ZNF280B, ZNF280C, ZNF280D, ZNF281, ZNF282, ZNF283, ZNF284, ZNF285,
ZNF286A, ZNF286B, ZNF287, ZNF292, ZNF296, ZNF3, ZNF30, ZNF300, ZNF302, ZNF304, ZNF311, ZNF316, ZNF317, ZNF318, ZNF319, ZNF32, ZNF320, ZNF321P, ZNF322, ZNF324, ZNF324B, ZNF326, ZNF329, ZNF331, ZNF333,
ZNF334, ZNF335, ZNF337, ZNF33A, ZNF33B, ZNF34, ZNF341, ZNF343, ZNF345, ZNF346, ZNF347, ZNF35, ZNF350, ZNF354A, ZNF354B, ZNF354C, ZNF358, ZNF362, ZNF367, ZNF37A, ZNF382, ZNF383, ZNF384, ZNF385A, ZNF385C,
ZNF391, ZNF394, ZNF395, ZNF396, ZNF397, ZNF398, ZNF404, ZNF407, ZNF408, ZNF41, ZNF410, ZNF414, ZNF416, ZNF417, ZNF418, ZNF419, ZNF420, ZNF423, ZNF425, ZNF426, ZNF428, ZNF429, ZNF43, ZNF430, ZNF431,
ZNF432, ZNF433, ZNF436, ZNF438, ZNF44, ZNF440, ZNF441, ZNF442, ZNF443, ZNF444, ZNF445, ZNF446, ZNF449, ZNF45, ZNF451, ZNF460, ZNF461, ZNF462, ZNF467, ZNF468, ZNF470, ZNF473, ZNF48, ZNF480, ZNF483,
ZNF484, ZNF485, ZNF486, ZNF487, ZNF488, ZNF490, ZNF491, ZNF492, ZNF493, ZNF496, ZNF497, ZNF500, ZNF501, ZNF502, ZNF503, ZNF507, ZNF510, ZNF511, ZNF511-PRAP1, ZNF512, ZNF512B, ZNF513, ZNF514, ZNF516, ZNF517,
ZNF518A, ZNF518B, ZNF519, ZNF521, ZNF524, ZNF525, ZNF526, ZNF527, ZNF528, ZNF529, ZNF530, ZNF540, ZNF543, ZNF544, ZNF546, ZNF547, ZNF548, ZNF549, ZNF550, ZNF551, ZNF552, ZNF554, ZNF555, ZNF556, ZNF557,
ZNF558, ZNF559, ZNF561, ZNF562, ZNF563, ZNF564, ZNF565, ZNF566, ZNF567, ZNF568, ZNF569, ZNF57, ZNF570, ZNF571, ZNF572, ZNF573, ZNF574, ZNF575, ZNF576, ZNF577, ZNF578, ZNF579, ZNF580, ZNF581, ZNF582,
ZNF583, ZNF584, ZNF585A, ZNF585B, ZNF586, ZNF587, ZNF587B, ZNF589, ZNF592, ZNF593, ZNF594, ZNF595, ZNF596, ZNF597, ZNF598, ZNF599, ZNF600, ZNF605, ZNF606, ZNF607, ZNF609, ZNF610, ZNF611, ZNF613, ZNF614,
ZNF615, ZNF616, ZNF618, ZNF619, ZNF620, ZNF621, ZNF622, ZNF623, ZNF624, ZNF625, ZNF625-ZNF20, ZNF626, ZNF627, ZNF628, ZNF629, ZNF630, ZNF638, ZNF639, ZNF641, ZNF644, ZNF646, ZNF649, ZNF652, ZNF653, ZNF654,
ZNF655, ZNF658, ZNF66, ZNF664, ZNF665, ZNF668, ZNF669, ZNF670, ZNF670-ZNF695, ZNF671, ZNF672, ZNF674, ZNF675, ZNF678, ZNF680, ZNF681, ZNF682, ZNF684, ZNF687, ZNF688, ZNF689, ZNF69, ZNF691, ZNF692, ZNF695,
ZNF696, ZNF697, ZNF699, ZNF7, ZNF70, ZNF700, ZNF701, ZNF703, ZNF706, ZNF707, ZNF708, ZNF709, ZNF71, ZNF710, ZNF711, ZNF713, ZNF714, ZNF716, ZNF717, ZNF718, ZNF721, ZNF723, ZNF724, ZNF726, ZNF727,
ZNF728, ZNF729, ZNF730, ZNF732, ZNF736, ZNF737, ZNF738, ZNF74, ZNF740, ZNF746, ZNF747, ZNF749, ZNF750, ZNF75A, ZNF75D, ZNF76, ZNF761, ZNF763, ZNF764, ZNF765, ZNF766, ZNF768, ZNF77, ZNF770, ZNF771,
ZNF772, ZNF773, ZNF774, ZNF775, ZNF776, ZNF777, ZNF778, ZNF780A, ZNF780B, ZNF781, ZNF782, ZNF783, ZNF784, ZNF785, ZNF786, ZNF787, ZNF788P, ZNF789, ZNF79, ZNF790, ZNF791, ZNF792, ZNF793, ZNF799, ZNF8,
ZNF800, ZNF804A, ZNF805, ZNF808, ZNF81, ZNF813, ZNF816, ZNF821, ZNF823, ZNF827, ZNF829, ZNF83, ZNF830, ZNF835, ZNF836, ZNF837, ZNF839, ZNF84, ZNF841, ZNF843, ZNF844, ZNF845, ZNF846, ZNF85, ZNF850,
ZNF852, ZNF853, ZNF860, ZNF862, ZNF865, ZNF875, ZNF878, ZNF879, ZNF880, ZNF888, ZNF891, ZNF90, ZNF91, ZNF92, ZNF93, ZNF98, ZNF99, ZNFX1, ZNG1B, ZNG1C, ZNG1E, ZNHIT1, ZNHIT2, ZNHIT3, ZNHIT6,
ZNRD2, ZNRF1, ZNRF2, ZNRF3, ZP1, ZP3, ZPR1, ZRANB2, ZRANB3, ZRSR2, ZSCAN10, ZSCAN12, ZSCAN16, ZSCAN18, ZSCAN2, ZSCAN20, ZSCAN21, ZSCAN22, ZSCAN23, ZSCAN25, ZSCAN26, ZSCAN29, ZSCAN30, ZSCAN31, ZSCAN32,
ZSCAN5A, ZSCAN9, ZSWIM1, ZSWIM3, ZSWIM4, ZSWIM6, ZSWIM7, ZSWIM8, ZSWIM9, ZUP1, ZW10, ZWILCH, ZWINT, ZXDC, ZYG11A, ZYG11B, ZYX, ZZEF1, ZZZ3

Transcription factor: NELFE (negative elongation factor complex member E)
